MP_ABNORMAL_NK_CELL_DIFFERENTIATION
Mus musculus, MSigDB 2026.2.Mm, Mammalian Phenotype Ontology

atypical production of or inability to produce mature lymphocytes that can spontaneously kill a variety of target cells without prior antigenic activation via germline encoded activation receptors, and also regulate immune responses via cytokine release and direct contact with other cells

Exact source: MP:0008053

Members (14):
Kctd9, Gfi1, S1pr5, Tbx21, Klrk1, Il18bp, Il11ra1, Nfil3, Syk, Samd3, Itgb2, S1pr1, Tusc2, Pik3cg
